# hepatic veno-occlusive disease

Organism: Rattus norvegicus
Source: Rat Genome Database disease ontology annotations
Evidence codes: IDA direct assay; IEP expression pattern; ISO sequence orthology

A hepatic vascular disease that is characterized by obstruction of some of the small veins of the liver.

Genes annotated directly (10):
- Adamts13 (ADAM metallopeptidase with thrombospondin type 1 motif, 13): ISO PMID:12040478
- Asip (agouti signaling protein): ISO from CTD PMID:32937126
- Csf3 (colony stimulating factor 3): ISO from CTD PMID:8602625
- Gstm1 (glutathione S-transferase mu 1): susceptibility, ISO PMID:15142875
- Hfe (homeostatic iron regulator): susceptibility, ISO PMID:15834437
- Hmox1 (heme oxygenase 1): IDA PMID:19387321
- Mmp9 (matrix metallopeptidase 9): IEP PMID:23303633
- Mthfr (methylenetetrahydrofolate reductase): susceptibility, ISO PMID:24583625
- Ocln (occludin): ISO from CTD PMID:17015055
- Thbs1 (thrombospondin 1): ISO from CTD PMID:35357534

Further genes annotated to more specific terms (1):
- Sp110 (SP110 nuclear body protein)

Identifier: DOID:0080177
Synonyms: hepatic veno-occlusive diseases; sinusoidal obstruction syndrome
Parent terms: is a hepatic vascular disease; is a Veno-Occlusive Disease
Child terms with annotated genes: hepatic venoocclusive disease with immunodeficiency (1)
